Organism: Danio rerio
Source: Gene Ontology annotations
Aspect: cellular component
Evidence codes: IEA electronic annotation; ISS sequence or structural similarity

Genes annotated directly (1):
- rpl27 (ribosomal protein L27): part of, ISS

Genes annotated directly: part of, IEA (5):
- rpl23 (ribosomal protein L23)
- mrpl15 (mitochondrial ribosomal protein L15)
- rpl8 (ribosomal protein L8)
- mrpl32 (mitochondrial ribosomal protein L32)
- rpl10a (ribosomal protein L10a)

Further genes annotated to more specific terms (31):
- mrpl1 (mitochondrial ribosomal protein L1)
- mrpl10 (mitochondrial ribosomal protein L10)
- mrpl12 (mitochondrial ribosomal protein L12)
- mrpl14 (mitochondrial ribosomal protein L14)
- mrpl16 (mitochondrial ribosomal protein L16)
- mrpl2 (mitochondrial ribosomal protein L2)
- mrpl23 (mitochondrial ribosomal protein L23)
- mrpl24 (mitochondrial ribosomal protein L24)
- mrpl3 (mitochondrial ribosomal protein L3)
- mrpl34 (mitochondrial ribosomal protein L34)
- mrpl36 (mitochondrial ribosomal protein L36)
- mrpl4 (mitochondrial ribosomal protein L4)
- mrpl41 (mitochondrial ribosomal protein L41)
- mrpl42 (mitochondrial ribosomal protein L42)
- mrpl44 (mitochondrial ribosomal protein L44)
- mrpl47 (mitochondrial ribosomal protein L47)
- mrpl49 (mitochondrial ribosomal protein L49)
- mrpl51 (mitochondrial ribosomal protein L51)
- mrpl52 (mitochondrial ribosomal protein L52)
- mrpl54 (mitochondrial ribosomal protein L54)
- mrpl55 (mitochondrial ribosomal protein L55)
- rpl10 (ribosomal protein L10)
- rpl13 (ribosomal protein L13)
- rpl18a (ribosomal protein L18a)
- rpl19 (ribosomal protein L19)
- rpl24 (ribosomal protein L24)
- rpl34 (ribosomal protein L34)
- rpl35 (ribosomal protein L35)
- rpl36 (ribosomal protein L36)
- rpl36a (ribosomal protein L36A)
- rplp0

GO term: large ribosomal subunit
The larger of the two subunits of a ribosome. Two sites on the ribosomal large subunit are involved in translation, namely the aminoacyl site (A site) and peptidyl site (P site).
Identifier: GO:0015934
Synonyms: ribosomal large subunit
Parent terms: is a ribosomal subunit
Child terms with annotated genes: organellar large ribosomal subunit (23); cytosolic large ribosomal subunit (14)
